# gga-miR-6648-5p

Organism: Gallus gallus
Source: miRDB v6.0
Method: targets predicted by MirTarget, scored from 50 to 100; a score above 80 is most likely real

Predicted targets, score 80 to 90 (2):
- COL8A2 (collagen type VIII alpha 2 chain)
- MTCH1 (mitochondrial carrier 1)
